Abnormal Adrenal Cortex Morphology MP:0008288
Mus musculus, Enrichr library MGI Mammalian Phenotype Level 4 2024

Set type: genes associated with a phenotype
Resource: http://www.informatics.jax.org/

Genes (16):
- Gramd1b (GRAM domain containing 1B)
- Kiss1r (KISS1 receptor)
- Tlr2 (toll-like receptor 2)
- Cyp11b1 (cytochrome P450, family 11, subfamily b, polypeptide 1)
- Ly6e (lymphocyte antigen 6 family member E)
- Armc5 (armadillo repeat containing 5)
- Abcd1 (ATP-binding cassette, sub-family D member 1)
- B4galt1 (UDP-Gal:betaGlcNAc beta 1,4- galactosyltransferase, polypeptide 1)
- Nkx2-1 (NK2 homeobox 1)
- Nr3c1 (nuclear receptor subfamily 3, group C, member 1)
- Star (steroidogenic acute regulatory protein)
- Cyp11a1 (cytochrome P450, family 11, subfamily a, polypeptide 1)
- Soat1 (sterol O-acyltransferase 1)
- Glrb (glycine receptor, beta subunit)
- Pex2 (peroxisomal biogenesis factor 2)
- Apoe (apolipoprotein E)
